Tracheitis
Homo sapiens, Harmonizome dataset DISEASES Text-mining Gene-Disease Association Evidence Scores 2025

A tracheal disease which involves bacterial infection of the trachea often caused by Staphylococcus aureus and streptococci that follows a recent viral upper respiratory infection. The symptoms include barking croup cough, loud squeaking noise while breathing, scratchy feeling in the throat, high fever, and production of large amounts of pus-filled secretions. (Human Disease Ontology, DOID_9392)

Set type: disease
Association: gene-disease associations from automated text-mining of biomedical literature
Measurement: association by text-mining

Genes (45):
- ACE2 (angiotensin converting enzyme 2)
- IL6 (interleukin 6)
- CRP (C-reactive protein)
- CD8A (CD8 subunit alpha)
- IL1B (interleukin 1 beta)
- CD4 (CD4 molecule)
- TNF (tumor necrosis factor)
- IFNG (interferon gamma)
- ALB (albumin)
- IL5 (interleukin 5)
- FURIN (furin, paired basic amino acid cleaving enzyme)
- IL10 (interleukin 10)
- MPO (myeloperoxidase)
- IL4 (interleukin 4)
- LY6G5C (lymphocyte antigen 6 family member G5C)
- CXCL8 (C-X-C motif chemokine ligand 8)
- IL2 (interleukin 2)
- MX1 (MX dynamin like GTPase 1)
- IFNA1 (interferon alpha 1)
- IL13 (interleukin 13)
- SH2D3C (SH2 domain containing 3C)
- TLR3 (toll like receptor 3)
- PXDNL (peroxidasin like)
- PXDN (peroxidasin)
- PRTN3 (proteinase 3)
- IL1A (interleukin 1 alpha)
- VAX2 (ventral anterior homeobox 2)
- TMPRSS2 (transmembrane serine protease 2)
- CXCL10 (C-X-C motif chemokine ligand 10)
- GNPTAB (N-acetylglucosamine-1-phosphate transferase subunits alpha and beta)
- IL17A (interleukin 17A)
- IL18 (interleukin 18)
- CAMKK1 (calcium/calmodulin dependent protein kinase kinase 1)
- NFATC2IP (nuclear factor of activated T cells 2 interacting protein)
- USE1 (unconventional SNARE in the ER 1)
- CCL4 (C-C motif chemokine ligand 4)
- IFNA17 (interferon alpha 17)
- TSPAN18 (tetraspanin 18)
- TRIO (trio Rho guanine nucleotide exchange factor)
- IFNB1 (interferon beta 1)
- SERPINB1 (serpin family B member 1)
- ACE (angiotensin I converting enzyme)
- VAX1 (ventral anterior homeobox 1)
- RSAD2 (radical S-adenosyl methionine domain containing 2)
- IRF3 (interferon regulatory factor 3)
